Organism: Caenorhabditis elegans
Source: WormEnrichr library Coexpression Predicted GO Biological Process 2018
Set type: genes predicted for the term from their co-expression with genes already linked to it

Genes (168):
abts-3, ace-2, acy-1, acy-3, aex-3, ajm-1, alp-1, apl-1, asd-2, atgp-1, B0198.3, bar-1, blmp-1, bug-1, camt-1, catp-1, cca-1, ccb-1, ccch-1, cccp-1, cdk-14, ceh-18, cfi-1, che-3, clip-1,
cpna-1, cpna-5, cst-2, deb-1, dep-1, dgk-1, dlk-1, dyc-1, dyn-1, dys-1, egl-10, egl-13, egl-15, egl-19, egl-2, egl-44, egl-8, eps-8, exc-5, exc-7, F21D12.3, F35H10.10, F43B10.1, F54D1.6, fbl-1,
feh-1, frm-3, fut-8, gap-1, gbb-1, gid-2, gon-1, gsa-1, hda-4, hif-1, hlb-1, hlh-30, ipp-5, jac-1, jph-1, kcc-2, kin-1, kin-2, kin-29, kin-36, let-2, let-805, lgc-39, lin-14, lin-18,
lin-2, lin-59, mbl-1, mca-2, mca-3, mgl-2, mig-6, mlk-1, mrp-1, mup-2, myo-3, ncr-1, nep-2, nhl-1, nhr-3, nkb-1, nkb-3, nlg-1, par-1, pat-12, pat-2, pde-4, pde-6, plc-1, plx-2,
pry-1, ptl-1, ptp-3, ras-1, rbc-1, rfip-1, rig-6, rpm-1, sad-1, saeg-1, sem-4, set-30, shn-1, slo-1, slo-2, sma-5, sma-9, snf-11, soc-2, sup-37, syd-1, syg-1, tag-343, tat-2, tax-6,
tln-1, tmc-1, tom-1, tpa-1, trak-1, tub-2, twk-8, uig-1, unc-10, unc-103, unc-104, unc-13, unc-14, unc-15, unc-16, unc-18, unc-2, unc-36, unc-41, unc-43, unc-44, unc-49, unc-52, unc-53, unc-64,
unc-68, unc-7, unc-70, unc-73, unc-79, unc-80, unc-82, unc-83, unc-89, unc-9, unc-96, vab-10, vab-19, vha-5, vhp-1, ZC190.4, zfh-2, zoo-1

Gene set: positive regulation of neuron projection regeneration (GO:0070572)
